Organism: Homo sapiens
Source: Enrichr library Rare Diseases AutoRIF ARCHS4 Predictions
Set type: genes associated with a disease
Resource: https://amp.pharm.mssm.edu/geneshot/

Genes (200):
ABR, ACTN1, ADAMTS2, ADGRA2, ANGPTL2, ANGPTL7, ANKH, ANTXR1, ANXA5, APP, ARHGAP31, ARHGEF10L, ARHGEF11, ARHGEF17, ATN1, ATP2B4, ATRN, B3GNT9, BCL2L2, BGN, BMPR2, C1R, C1S, CALD1, CAPNS1,
CAVIN1, CCDC80, CCN2, CD109, CD151, CD248, CD59, CD63, CD81, CDC42BPB, CDH11, CHAD, CHMP4B, CHPF2, CKAP4, CLIP2, CLMP, COL10A1, COL12A1, COL16A1, COL1A1, COL1A2, COL5A1, COL6A1, COL6A2,
COL6A3, COPZ2, CREB3L1, CREB3L2, CRIM1, CTHRC1, CTIF, CTSK, CXCL14, CYB5R3, CYBRD1, DAB2, DAB2IP, DCN, DDR2, DKK3, DMP1, DNAJB2, EFEMP2, EHD2, EMILIN1, ENG, EPAS1, EPB41L3, EVC,
EXT1, FAM20C, FBLN2, FBLN5, FBN1, FKBP9, FRMD6, FSTL1, GAS6, GNA11, GNA12, GNB1, GNG12, GNS, GRINA, HDLBP, HEG1, HTRA1, IBSP, IGFBP7, IL13RA1, INF2, ISLR, ITGB1, ITGB5,
ITGBL1, JCAD, KCTD12, KIRREL1, LAMB1, LAMB2, LAMC1, LAMP1, LASP1, LIMA1, LMO7, LOX, LPAR1, LRP1, LRP10, LTBP1, LTBP2, MAP4, MEPE, MGAT1, MINK1, MMP14, MMP2, MRAS, MRC2,
MRGPRF, MXRA5, MXRA7, MXRA8, MYO1B, MYO1C, MYO1D, MYOF, NAGLU, NBL1, NDST1, NFE2L1, NIBAN2, NID1, NPTN, NUCB1, OMD, PALM2AKAP2, PARVA, PCOLCE, PHLDB1, PIP5K1C, PLEKHM2, PLXND1, PMP22,
PPARD, PRRX1, PXDC1, RAB11FIP5, RCN3, RECK, RPS6KA2, RRAS, RRBP1, SASH1, SCARB2, SDF4, SEC24D, SEC61A1, SELENON, SERPING1, SFRP4, SH3PXD2A, SH3PXD2B, SIRPA, SLC12A4, SLC39A13, SMPD1, SNX33, SNX9,
SORBS3, SOST, SPARC, SPSB1, TBC1D2B, TFE3, TGOLN2, THY1, TIMP2, TMBIM1, TMEM127, TMEM184B, TMEM63B, TMTC1, TNS2, TNS3, TPM4, TPRG1L, TRAM2, TTYH3, VASN, ZBTB4, ZC3H7B, ZCCHC24, ZDHHC5

Set: Oncogenic osteomalacia
